Gene set: Ehlers-Danlos syndrome
Species: Homo sapiens
Database: Enrichr library Rare Diseases GeneRIF ARCHS4 Predictions
Set type: genes associated with a disease
Resource: https://www.ncbi.nlm.nih.gov/gene/about-generif

Genes (200):
CLIC4, SLC12A4, PXDC1, PCOLCE, GREM1, CKAP4, SRPX, MYO1C, SCARF2, ISLR, KIRREL1, PARVA, PALLD, CD151, LAMA4, ADAMTS2, NIBAN2, FRMD6, LOX, H6PD, COPZ2, MXRA8, EMILIN1, TGFB1I1, C1S,
AEBP1, RAB11FIP5, CDC42BPB, SERPINH1, CHPF, COL1A1, ATP2B4, DDR2, OSMR, FKBP9, SYDE1, LAMA2, THBS1, ELN, CYB5R3, TMEM119, TIMP2, LAMB2, CD248, SHC1, ITGB1, LOXL2, CTHRC1, FBLN5, LTBP2,
ARHGEF17, CAV1, TRAM2, ZNF469, MMP2, PRRX2, IGFBP7, CREB3L1, ADAMTSL1, SEC61A1, ARSJ, FBLN1, PDLIM7, RCN3, LOXL1, FAM114A1, TWIST2, PAMR1, ITGBL1, LAMB1, TGFBI, MFGE8, NFATC4, COL6A2, BGN,
NID1, PCDHGA12, ZCCHC24, FNDC3B, CCDC80, JCAD, RRAS, SEC24D, P3H3, COL16A1, CYTH3, GNG12, CEMIP, CNOT12, KANK2, EVC, PCDHGB5, LMO7, SH3BP4, ANGPTL2, DAB2, BMP1, CLMP, EHD2, SSC5D,
EXT1, CAVIN1, PDGFRB, NID2, HTRA1, THBS2, GPC1, EPAS1, FKBP10, HEG1, P3H1, MYL9, ACTN1, CHPF2, MFAP5, ABL1, IGFBP4, STC2, CRTAP, LMNA, TPM2, HDLBP, RRBP1, LAMC1, WNT5B,
ALDH1L2, FERMT2, SLIT3, MYOF, ADAM33, ADGRA2, ITGB5, DKK3, GAS6, FBLN2, MARVELD1, POFUT2, COL5A1, C1R, GPX8, NTN4, SLC39A13, CALD1, CDH11, KDELR3, VASN, ADAM9, FBN1, TAGLN, CRIM1,
MRGPRF, VEGFC, MYH9, MYLK, SELENON, ADAMTS12, LGALS1, MRC2, LRP1, EFEMP2, FN1, PTK7, COL5A2, B3GNT9, PLOD1, SH3PXD2A, MMP14, NEK7, CDC42EP1, RECK, COL4A2, LTBP1, TEAD1, COL1A2, MICAL2,
MXRA7, SPARC, CALU, PRRX1, NDST1, TUBB6, SVEP1, COL3A1, MXRA5, ITGA11, SLC39A7, SNX33, PXDN, COL12A1, PODN, AFAP1, ANTXR1, COL6A1, COL6A3, IGFBP6, CCN1, FSTL1, TPM4, CCN2, SH3PXD2B
